microRNA set: GO0035259 glucocorticoid receptor binding
Species: Mus musculus
Database: miEAA, miRWalk GO mature

microRNAs (17):
mmu-miR-26a-5p, mmu-miR-93-5p, mmu-miR-106b-5p, mmu-miR-155-5p, mmu-miR-17-5p, mmu-miR-9-5p, mmu-miR-124-3p, mmu-miR-33-5p, mmu-miR-132-3p, mmu-mir-132, mmu-miR-297a-5p, mmu-miR-758-3p, mmu-miR-20a-5p, mmu-let-7b-5p, mmu-miR-106a-5p, mmu-miR-320-3p, mmu-miR-346-5p
